# JAK Inhibitor I

Organism: Homo sapiens
Source: DSigDB
Evidence: kinase inhibitor profiling, Roche panel

Targets (2):
- DAPK3 (death associated protein kinase 3): Ki 1.0 nM
- JAK2 (Janus kinase 2): Ki 2.51189 nM
